Organism: Caenorhabditis elegans
Source: WormEnrichr library GO Biological Process 2018
Set type: genes annotated to a Gene Ontology biological process

Genes (47):
B0310.1 egl-23 sup-9 twk-1 twk-10 twk-11 twk-12 twk-13 twk-14 twk-16 twk-17 twk-18 twk-2 twk-20 twk-21 twk-22 twk-23 twk-24 twk-25 twk-26 twk-28 twk-29 twk-3 twk-30 twk-31
twk-32 twk-33 twk-34 twk-35 twk-36 twk-37 twk-39 twk-4 twk-40 twk-42 twk-43 twk-44 twk-45 twk-46 twk-47 twk-48 twk-49 twk-5 twk-7 twk-8 twk-9 unc-58

Gene list: stabilization of membrane potential (GO:0030322)
